intrinsic cardiomyopathy
Caenorhabditis elegans, Alliance of Genome Resources disease annotations

A cardiomyopathy that is characterized as weakness in the muscle of the heart that is not due to an identifiable external cause.

Identifier: DOID:0060036
Parent terms: is a cardiomyopathy
Child terms with annotated genes: arrhythmogenic right ventricular cardiomyopathy (14); left ventricular noncompaction (10); hypertrophic cardiomyopathy (138); dilated cardiomyopathy (238); long QT syndrome (13); restrictive cardiomyopathy (22)
Further genes annotated only to more specific terms: 315
Evidence codes: IEA electronic annotation

Associated genes (26):
- cct-3 (T-complex protein 1 subunit gamma): implicated via orthology, IEA based on CCT3 (Dme)
- cct-4 (T-complex protein 1 subunit delta): implicated via orthology, IEA based on CCT4 (Dme)
- cct-5 (T-complex protein 1 subunit epsilon): implicated via orthology, IEA based on CCT5 (Dme)
- cct-6 (T-complex protein 1 subunit zeta): implicated via orthology, IEA based on CCT6 (Dme)
- cct-7 (T-complex protein 1 subunit eta): implicated via orthology, IEA based on CCT7 (Dme)
- daam-1 (FH2 domain-containing protein): implicated via orthology, IEA based on Daam1 (Mmu)
- mrps-2 (Small ribosomal subunit protein uS2m): implicated via orthology, IEA based on mRpS2 (Dme)
- mrps-33 (Small ribosomal subunit protein mS33): implicated via orthology, IEA based on mRpS33 (Dme)
- mup-2 (Troponin T): implicated via orthology, IEA based on up (Dme)
- myo-1 (Myosin-1): marker via orthology, IEA based on MYH7 (Hsa)
- myo-2 (Myosin-2): marker via orthology, IEA based on MYH7 (Hsa)
- myo-5 (MYOsin heavy chain structural genes): marker via orthology, IEA based on MYH7 (Hsa)
- rpl-27A (Large ribosomal subunit protein uL15): implicated via orthology, IEA based on RpL27A (Dme)
- rpl-5 (Large ribosomal subunit protein uL18): implicated via orthology, IEA based on RpL5 (Dme)
- rplp-1 (Large ribosomal subunit protein P1): implicated via orthology, IEA based on RpLP1 (Dme)
- rps-13 (Small ribosomal subunit protein uS15): implicated via orthology, IEA based on RpS13 (Dme)
- rps-15A (Ribosomal Protein, Small subunit): implicated via orthology, IEA based on RpS15Aa (Dme)
- rps-17 (Small ribosomal subunit protein eS17): implicated via orthology, IEA based on RpS17 (Dme)
- rps-3 (Small ribosomal subunit protein uS3): implicated via orthology, IEA based on RpS3 (Dme)
- rps-3A (Small ribosomal subunit protein eS1): implicated via orthology, IEA based on RpS3A (Dme)
- rps-5 (Small ribosomal subunit protein uS7): implicated via orthology, IEA based on RpS5a (Dme)
- tnt-2 (Troponin T): implicated via orthology, IEA based on up (Dme)
- tnt-3 (TropoNin T;Troponin T): implicated via orthology, IEA based on up (Dme)
- tnt-4 (Troponin T, skeletal muscle): implicated via orthology, IEA based on up (Dme)
- trf-2 (MATH domain-containing protein): marker via orthology, IEA based on TRAF6 (Hsa)
- unc-54 (Myosin-4): marker via orthology, IEA based on MYH7 (Hsa)
